# Pancreatitis, Acute Necrotizing

Organism: Homo sapiens
Source: Enrichr library DisGeNET
Set type: genes associated with a disease
Resource: https://www.disgenet.org

Genes (9):
- TGFB1 (transforming growth factor beta 1)
- IL10 (interleukin 10)
- PLG (plasminogen)
- SERPINE1 (serpin family E member 1)
- GH1 (growth hormone 1)
- PTHLH (parathyroid hormone like hormone)
- TLR2 (toll like receptor 2)
- IL1B (interleukin 1 beta)
- CCN2 (cellular communication network factor 2)
